# regulation of protein complex assembly (GO:0043254)

Organism: Caenorhabditis elegans
Source: WormEnrichr library GO Biological Process GeneRIF
Set type: genes linked to the term through PubMed papers that mention both

Genes (41):
xbx-1, skr-1, oma-2, unc-96, cki-2, tom-1, let-418, sma-6, hmp-2, hmr-1, unc-18, vps-50, cyk-4, sin-3, oma-1, eif-3.K, csn-5, gmn-1, sma-10, ham-3, swsn-4, fbf-1, gei-17, npp-19, hmp-1,
taf-4, zen-4, lin-41, swsn-2.2, ego-1, klp-19, sel-10, unc-13, syg-1, unc-98, nab-1, dyf-2, tim-1, bli-5, daf-16, eif-6
